# TOFIMILAST

Organism: Homo sapiens
Source: DGIdb

Targets (4):
- PDE4A (phosphodiesterase 4A): inhibitor; ChEMBL, TTD
- PDE4B (phosphodiesterase 4B): inhibitor; ChEMBL, TTD
- PDE4C (phosphodiesterase 4C): inhibitor; ChEMBL
- PDE4D (phosphodiesterase 4D): inhibitor; ChEMBL, TTD
